Relations of Homo sapiens ELL in curated interaction databases, through Pathway Commons

ELL interacts with AFF1 (BioGRID) [PMID 35831314, 36036574]; AFF4 (IntAct/BioGRID) [PMID 21729782, 26186194, 28514442, 33961781, 35831314]; ASF1A (BioGRID) [PMID 34079125]; ASPM (IntAct/BioGRID) [PMID 26496610]; BCAP29 (BioGRID) [PMID 35831314]; CAMKV (IntAct/BioGRID) [PMID 28514442, 33961781]; CCAR2 (BioGRID) [PMID 32152128, 36036574]; CCNT1 (BioGRID) [PMID 32152128]; CDC5L (BioGRID) [PMID 29395067]; CDK7 (IntAct/BioGRID) [PMID 29568061]; CDK9 (IntAct/BioGRID) [PMID 21729782, 32152128, 36036574]; CTR9 (IntAct/BioGRID) [PMID 26496610]; CUL4B (BioGRID) [PMID 30945288]; DENND2D (IntAct/BioGRID) [PMID 26186194, 28514442, 33961781]; DOT1L (BioGRID) [PMID 35850772]; DYNLL1 (IntAct/BioGRID) [PMID 26496610]; DYNLL2 (BioGRID) [PMID 33961781]; DYNLRB1 (BioGRID) [PMID 28718761]; EAF1 (IntAct/BioGRID/HPRD) [PMID 11418481, 21729782, 26186194, 28514442, 32152128, 33961781 and 2 more]; EAF2 (BioGRID/HPRD) [PMID 12446457, 27058417, 32152128, 36036574]; ELL3 (IntAct/BioGRID) [PMID 26186194, 28514442, 33961781]; ELP2 (BioGRID) [PMID 35831314]; ELP4 (BioGRID) [PMID 35831314]; EP300 (BioGRID) [PMID 32152128]; ESR2 (BioGRID) [PMID 29509190].
ELL interacts with FGF12 (BioGRID) [PMID 33961781]; FGFR1OP2 (IntAct/BioGRID) [PMID 26496610]; FHIP1B (IntAct) [PMID 34882091]; HDAC1 (BioGRID) [PMID 32152128]; HDAC3 (BioGRID) [PMID 32152128, 36036574]; HDAC5 (BioGRID) [PMID 32152128]; HIF1A (BioGRID) [PMID 20166137]; HNF4A (BIND) [PMID 14988562]; HNRNPH1 (BioGRID) [PMID 26760575]; HNRNPU (HPRD) [PMID 10490622]; HUWE1 (IntAct/BioGRID) [PMID 26496610]; ICE1 (IntAct/BioGRID) [PMID 21729782, 22195968]; ICE2 (IntAct/BioGRID) [PMID 21729782, 22195968]; INTS14 (IntAct/BioGRID) [PMID 26496610]; KMT2A (BioGRID) [PMID 20153263]; MAD2L1 (BioGRID) [PMID 33961781]; MAX (BIND) [PMID 12808131]; MCM2 (IntAct/BioGRID) [PMID 19819239]; MED26 (IntAct/BioGRID) [PMID 21729782]; MFAP1 (BioGRID) [PMID 35831314]; MID1IP1 (BioGRID) [PMID 33961781]; MLLT1 (BioGRID) [PMID 20431927, 33961781, 35831314]; MLLT3 (IntAct/BioGRID) [PMID 20431927, 20854876, 21729782, 32152128, 36036574]; MOB3C (BioGRID) [PMID 37536630]; MYC (BIND) [PMID 12808131].
ELL interacts with NCBP2 (IntAct/BioGRID) [PMID 26496610]; NSDHL (BioGRID) [PMID 35831314]; OFD1 (IntAct/BioGRID) [PMID 26496610]; PAX5 (IntAct) [PMID 24735925]; PFN1 (BioGRID) [PMID 33596420]; PIP4K2A (IntAct/BioGRID) [PMID 28514442, 33961781]; PLCD3 (BioGRID) [PMID 33961781]; POLR1E (BioGRID) [PMID 34079125]; POLR2A (HPRD) [PMID 9268387]; POLR2G (BioGRID) [PMID 9268387]; PPP1CA (IntAct/BioGRID) [PMID 19389623]; RAMP2 (HPRD) [PMID 17395368]; SIKE1 (IntAct/BioGRID) [PMID 26496610]; SIRT2 (BioGRID) [PMID 17353931]; SLX4 (BioGRID) [PMID 37071664]; SNF8 (IntAct/BioGRID/HPRD) [PMID 10419521, 19819239]; SNRPA1 (IntAct/BioGRID) [PMID 26186194, 28514442, 33961781]; TAF1 (BIND) [PMID 12808131]; TFPT (IntAct/BioGRID) [PMID 17395368]; TOP3B (BioGRID) [PMID 35748872]; TP53 (BioGRID/HPRD) [PMID 10358050, 32807901]; TRIM25 (BioGRID) [PMID 29117863]; TRIM28 (BioGRID) [PMID 36036574]; UBC (BioGRID) [PMID 23314748]; USPL1 (IntAct/BioGRID) [PMID 19615732, 24413172].
ELL interacts with WEE2-AS1 (BioGRID) [PMID 36168628]; ZHX1 (BioGRID) [PMID 12659632]; ZRANB1 (BioGRID) [PMID 35944360].
ELL is in a complex with AFF1 (CORUM) [PMID 20159561]; AFF4 (CORUM) [PMID 20159561]; CCNT1 (CORUM) [PMID 20159561]; CCNT2 (CORUM) [PMID 20159561]; CDK9 (CORUM) [PMID 20159561]; EAF1 (CORUM) [PMID 20159561]; ELL2 (CORUM) [PMID 20159561]; ELL3 (CORUM) [PMID 20159561]; ICE1 (IntAct) [PMID 14681455, 23932780, 25575120, 32102997]; ICE2 (IntAct) [PMID 14681455, 23932780, 25575120, 32102997]; MLLT1 (CORUM) [PMID 20159561]; MLLT3 (CORUM) [PMID 20159561]; ZC3H8 (IntAct) [PMID 14681455, 23932780, 25575120, 32102997].